Gene-disease associations from all sources, text mining included, DisGeNET
Organism: Homo sapiens

AHDC1-related intellectual disability, obstructive sleep apnea, mild dysmorphism syndrome: AHDC1, GH1
AICAR Transformylase Inosine Monophosphate Cyclohydrolase Deficiency: ATIC
AICARDI-GOUTIERES SYNDROME 1, AUTOSOMAL DOMINANT: TREX1, ATRIP
AICARDI-GOUTIERES SYNDROME 3: RNASEH2C, TREX1
AICARDI-GOUTIERES SYNDROME 4: RNASEH2A, TREX1, HOOK2
AICARDI-GOUTIERES SYNDROME 5 (disorder): SAMHD1, TREX1
AICARDI-GOUTIERES SYNDROME 6: ADAR, TREX1
AICARDI-GOUTIERES SYNDROME 7: IFIH1, TREX1
AIDS defining illness: AGRP, CCR5, IFNA1, IFNA13, ARTN
AIDS related complication: ERVW-1, ERVK-6, ERVK-20
AIDS-Related Diffuse Large B-cell Lymphoma: PTEN
AIDS-Related Opportunistic Infections: CD4
AIDS-Related Primary Effusion Lymphoma: BAX
AIDS-related diffuse large cell lymphoma: PDLIM7
AIDS-related immunoblastic large cell lymphoma: RTEL1
AIDS-related malignancies: SLC7A11, MIR711
AIDS-related primary CNS lymphoma: MTX1
AIDS-related small noncleaved cell lymphoma: BAX, PDLIM7
AL KAISSI SYNDROME: CDK10
ALACRIMA, ACHALASIA, AND MENTAL RETARDATION SYNDROME: GMPPA, ASIC4-AS1
ALACRIMA, CONGENITAL, AUTOSOMAL RECESSIVE: AAAS
ALAZAMI-YUAN SYNDROME: TAF6
ALBINISM, OCULAR, WITH LATE-ONSET SENSORINEURAL DEAFNESS (disorder): MITF, TYR, TBL1Y
ALBINISM, OCULAR, WITH SENSORINEURAL DEAFNESS (disorder): MITF, TYR
ALBINISM, OCULOCUTANEOUS, TYPE I, TEMPERATURE-SENSITIVE: TYR
ALBINISM, OCULOCUTANEOUS, TYPE IB (disorder): TYR
ALBINISM, OCULOCUTANEOUS, TYPE III: TYRP1
ALBINISM, OCULOCUTANEOUS, TYPE V: OCA5
ALBINISM, OCULOCUTANEOUS, TYPE VI: SLC24A5, MYEF2, SLC24A4
ALBINISM, OCULOCUTANEOUS, TYPE VII: LRMDA
ALBUMIN B PHENOTYPE: ALB
ALBUMIN BLENHEIM PHENOTYPE: ALB
ALCOHOL DEPENDENCE, PROTECTION AGAINST: AVPR1B, SLC29A1, GGT1
ALCOHOL DEPENDENCE, SUSCEPTIBILITY TO: TAS2R16
ALCOHOL SENSITIVITY, ACUTE: ALDH2
ALCOHOLISM, SUSCEPTIBILITY TO: GABRA2
ALDH9A1*2 POLYMORPHISM: ALDH9A1
ALDOSTERONE-PRODUCING ADRENAL ADENOMA, SOMATIC: KCNJ5
ALK positive large B-cell lymphoma: ALK, NPM1, STAT3, SQSTM1, IGK
ALKURAYA-KUCINSKAS SYNDROME: KIAA1109
